GO term: FACIT collagen trimer
Species: Homo sapiens
Database: Gene Ontology annotations
Description: A collagen trimer that associates with collagen fibrils and consists of collagen monomers that contain two or more relatively short triple-helical domains connected by non-triple-helical sequences.
Identifier: GO:0005593
Parent terms: is a collagen trimer; is a extracellular protein-containing complex; part of FACIT collagen complex
Child terms with annotated genes: collagen type IX trimer (3); collagen type XII trimer (1); collagen type XIV trimer (1); collagen type XVI trimer (1); collagen type XX trimer (1); collagen type XXI trimer (1); collagen type XXII trimer (1)
Aspect: cellular component
Evidence codes: IEA electronic annotation

Genes annotated directly (3):
- COL12A1 (collagen type XII alpha 1 chain): part of, IEA
- COL21A1 (collagen type XXI alpha 1 chain): part of, IEA
- COL22A1 (collagen type XXII alpha 1 chain): part of, IEA

Further genes annotated to more specific terms (6):
- COL20A1 (collagen type XX alpha 1 chain)
- COL9A2 (collagen type IX alpha 2 chain)
- COL9A1 (collagen type IX alpha 1 chain)
- COL9A3 (collagen type IX alpha 3 chain)
- COL16A1 (collagen type XVI alpha 1 chain)
- COL14A1 (collagen type XIV alpha 1 chain)
